Organism: Rattus norvegicus
Source: Gene Ontology annotations
Aspect: cellular component
Evidence codes: IEA electronic annotation; ISO sequence orthology

Genes annotated directly (2):
- Fcnb (ficolin B): part of, IEA; ISO
- Htra2 (HtrA serine peptidase 2): part of, IEA; ISO

Genes annotated directly: part of, ISO (15):
- C3 (complement C3)
- Proc (protein C, inactivator of coagulation factors Va and VIIIa)
- Plau (plasminogen activator, urokinase)
- Thbd (thrombomodulin)
- F3 (coagulation factor III, tissue factor)
- Cfi (complement factor I)
- Plaur (plasminogen activator, urokinase receptor)
- F7 (coagulation factor VII)
- F10 (coagulation factor X)
- F2 (coagulation factor II, thrombin)
- Mbl2 (mannose binding lectin 2)
- F11 (coagulation factor XI)
- Cfh (complement factor H)
- Masp1 (MBL associated serine protease 1)
- Masp2 (MBL associated serine protease 2)

Further genes annotated to more specific terms (9):
Arxes1, Arxes2, Immp1l, Immp2l, Sec11a, Sec11c, Spcs1, Spcs2, Spcs3

GO term: serine-type endopeptidase complex
A protein complex which is capable of serine-type endopeptidase activity.
Identifier: GO:1905370
Parent terms: is a serine-type peptidase complex; is a endopeptidase complex
Child terms with annotated genes: signal peptidase complex (7); mitochondrial inner membrane peptidase complex (2)
